Disease: Barber-Say syndrome
Species: Rattus norvegicus
Database: Rat Genome Database disease ontology annotations
Description: A syndrome characterized by d by the association of excessive hair growth (hypertrichosis), papery thin and fragile (atrophic) skin, outward turned eyelids (ectropion) and a large mouth (macrostomia). It is that has material basis in heterozygous mutation in the TWIST2 gene on chromosome 2q37.
Identifier: DOID:0060549
Synonyms: BBRSAY; BSS; hypertrichosis, atrophic skin, ectropion, and macrostomia
Parent terms: is a syndrome; is a hypertrichosis; is a eyelid disease; is a Skin Abnormalities; is a Hypertelorism; is a Hirsutism; is a Macrostomia
Evidence codes: ISO sequence orthology

Genes annotated directly (1):
- Twist2 (twist family bHLH transcription factor 2): ISO from CTD; ISO from OMIM; ISO from ClinVar PMID:25741868
